# ZNF585B (zinc finger protein 585B)

Organism: Homo sapiens
Source: ChEA3, GTEx co-expression library
Content: the 300 genes whose expression follows the factor's most closely across GTEx samples

Co-expressed genes (300):
ZNF154, ZNF605, ZNF594, ZNF780B, ZNF528, TNRC6A, ZSCAN26, ZNF585A, ZNF626, ARMCX2, ZNF37A, ZNF582, ZNF112, BBS1, ZFP37, ZNF135, ZNF175, ZNF132, ZNF606, ZNF37BP, ZNF226, DTX3, USP51, ZNF542P, DROSHA,
ATN1, ZFP82, LINC00665, ZNF549, ZNF471, ZNF248, CPLANE1, ZNF23, ZNF793, ZNF320, ZNF454, POGZ, TBCK, FAM218A, ZNF790-AS1, ZNF781, ZNF540, SUPT7L, PHC1, EPM2AIP1, ZNF551, ZNF512, ZSCAN30, WDR6, ZNF285,
ZSCAN18, RTL5, ZNF582-DT, ZNF470, ZNF334, ZNF75A, ZNF211, GPRASP1, ZNF547, ZNF418, ZIK1, ZNF404, SLC25A27, ZBED8, ZNF214, ZBTB4, ZNF660, ZNF599, MPHOSPH8, RIC3, ZNF419, SH2B1, ZNF568, WDR19, MIR4453HG,
ZNF302, PNISR, MLH3, ARMCX4, AGO3, BAZ1B, TSPYL3, TP53BP1, HERC2, ZNF286A, ZNF177, ZC3H7B, ZNF329, IFT80, HNRNPA1L2, CELF6, ZNF182, ZNF785, IPO9, NEK9, BCL9, UNC119B, ZNF140, DMTF1, GNPDA2,
ZNF260, ZFP14, MBTPS1, EXOC7, RBM4B, RING1, TIA1, SMARCC2, ZNF667, ZNF527, MBD5, ZNF580, ZFP2, ZNF862, ZNF439, GRM6, ZMYND11, DDX17, ZNF510, ZNF461, CEP290, TRPC1, GPALPP1, ZNF32-AS1, ZNF268,
ZNF607, C2CD5, PGBD1, BLTP1, ZNF638, MSANTD2, ZNF251, CROCCP3, VPS45, NBEA, ICA1L, ZFP28, ZKSCAN7, ZNF493, ZNF671, TMEM8B, TRIM52, GFOD3P, ZNF83, L3MBTL1, POLI, SPIN3, ZNF354C, RBFOX2, KRABD4,
SYT14, ZNF776, ZMAT1, MAP9, CLHC1, ZNF615, ZNF441, ZNF10, WDR35, ZNF528-AS1, ZC3H12B, ZFP30, WDR73, ZNF737, GATD1, SMAD9, TOGARAM1, TTC8, ZNF875, PYGO2, CHIC1, SPIN1, RCBTB1, NF1, SOX12,
ZNF879, ZNF225, KRIT1, ZRANB2, USP27X-DT, TRMT10B, TSC1, ZNF559, IFT46, NINL, ZNF583, JADE2, ZNF667-AS1, RNF170, ZNF337, ZNF502, TTC3, GNAS, C6orf89, ZBTB26, MATCAP1, SEC24B-AS1, ZSCAN23, ZNF235, ZNF76,
ZNF614, RNF126, ZNF391, MAGEF1, MKRN7P, ZFP90, PIM3, MAP3K12, DCUN1D4, SYNGAP1, IFT140, KIAA1614, KLHL22, ZNF517, MTERF4, ZNF740, ZNF790, ZNF286B, DCAF17, CCDC66, ZNF827, STX16, CIRBP, ING5, RPRD2,
GOPC, CABIN1, ANKS3, KIDINS220, MECP2, TDRP, TRIM68, CEP126, ZNF566, GNB3, ZSWIM5, HEATR6, GPR107, IFT81, FAM86B1, ZNF491, ZSCAN12, MSANTD4, KCTD7, EML5, KMT5B, GPR173, ZNF497, LINC01586, ZNF197,
USP20, SLC2A11, ZNF518B, RPAP2, TIGD7, TCTN1, TTC14, CRELD1, IFT38, CUL7, KIAA0753, SALL2, ZNF835, ZNF221, RMST, MPPED2, WDR17, TPCN1, C5orf24, USP22, HSDL1, KHDC1, CCDC30, RAB36, RAD51-AS1,
TRMT9B, MRPS25, KMT2A, DFFB, SNRNP70, EIF4A2, SYNE1, ZNF45, ZNF181, ZC4H2, PRRC2B, ZNF157, MTERF2, LUC7L, SAFB2, ZNF133, DRC4, GOLGA8A, ING4, PATZ1, DANT2, ATP6V0E2-AS1, SMPD4, PAN2, ZMYM4
